Non-alcoholic fatty liver disease histology (other)
Homo sapiens, Harmonizome dataset GWAS Catalog SNP-Phenotype Associations

Link: https://www.ebi.ac.uk/gwas/search?query=Non-alcoholic fatty liver disease histology (other)
Set type: phenotype
Association: gene-phenotype associations by manual GWAS curation
Measurement: genetic association by data aggregation from genome-wide association and other genetic association studies

Genes (8):
- FDFT1 (farnesyl-diphosphate farnesyltransferase 1)
- SLC38A8 (solute carrier family 38 member 8)
- LCP1 (lymphocyte cytosolic protein 1)
- LOC643339 (uncharacterized LOC643339)
- SLC9A9 (solute carrier family 9 member A9)
- MACROD2 (mono-ADP ribosylhydrolase 2)
- SEL1L3 (SEL1L family member 3)
- TEX36 (testis expressed 36)
